Gene list: Neck webbing
Species: Homo sapiens
Database: Enrichr library DisGeNET
Set type: genes associated with a disease
Resource: https://www.disgenet.org

Genes (48):
A2ML1, AMER1, B3GLCT, BCOR, BMPER, BRAF, CBL, CHRNG, GDF3, GDF6, GLE1, GPC3, GPC4, HRAS, IRX5, KAT6B, KRAS, LZTR1, MAP2K1, MAP2K2, MEOX1, MKS1, MYH3, MYO18B, NAA10,
NALCN, NF1, NRAS, PIEZO1, PIGL, PPP1CB, PTPN11, RAF1, RASA2, RIT1, RPS19, RPS24, RRAS, SHOC2, SMS, SNRPB, SOS1, SOS2, TAPT1, TNNI2, TNNT3, TPM2, XYLT2
